Relations of Homo sapiens SPATA12 in curated interaction databases, through Pathway Commons

SPATA12 interacts with A2M (IntAct) [PMID 32814053]; ANKS1A (BioGRID) [PMID 32296183]; APBB2 (IntAct) [PMID 32814053]; BAG6 (IntAct) [PMID 32814053]; CASP6 (IntAct) [PMID 32814053]; CHAT (IntAct) [PMID 32814053]; CIDEC (IntAct/BioGRID) [PMID 32296183]; CREB5 (IntAct/BioGRID) [PMID 32296183]; DNAJB6 (IntAct) [PMID 32814053]; DNALI1 (IntAct) [PMID 32814053]; DNM2 (IntAct) [PMID 32814053]; EIF2S3 (IntAct) [PMID 32814053]; FGFR3 (IntAct) [PMID 32814053]; FKBP1A (IntAct) [PMID 32814053]; FRS3 (IntAct/BioGRID) [PMID 32296183]; GDAP1 (IntAct) [PMID 32814053]; GSN (IntAct) [PMID 32814053]; HGS (IntAct/BioGRID) [PMID 32296183]; HOXA1 (IntAct/BioGRID) [PMID 32296183]; HSPA2 (IntAct) [PMID 32814053]; HTT (IntAct) [PMID 32814053]; KLF11 (IntAct) [PMID 32814053]; KRTAP26-1 (IntAct/BioGRID) [PMID 32296183]; MECP2 (IntAct) [PMID 32814053]; NUP58 (IntAct) [PMID 32814053].
SPATA12 interacts with POGZ (IntAct/BioGRID) [PMID 32296183]; RIN3 (IntAct/BioGRID) [PMID 25814554]; SARS1 (IntAct) [PMID 32814053]; SMARCC1 (IntAct/BioGRID) [PMID 32296183]; SMN1 (IntAct) [PMID 32814053]; SMN2 (IntAct) [PMID 32814053]; TNS2 (IntAct/BioGRID) [PMID 25814554]; TOR1A (IntAct) [PMID 32814053]; UBQLN1 (IntAct) [PMID 32814053].